Disease: craniodiaphyseal dysplasia
Species: Xenopus laevis
Database: Alliance of Genome Resources disease annotations
Description: An osteosclerosis that results in increased calcium concentration located in skull which decreases the size of cranium foramina and cervical spinal canal.
Identifier: DOID:0080032
Parent terms: is a osteosclerosis; is a Craniofacial Abnormalities
Child terms with annotated genes: craniotubular dysplasia Ikegawa type (2)
Evidence codes: IEA electronic annotation

Associated genes (2):
- axin1.S (axin 1 S homeolog): implicated via orthology, IEA based on AXIN1 (Hsa)
- axin1.L (axin 1 L homeolog): implicated via orthology, IEA based on AXIN1 (Hsa)

Further genes annotated to more specific terms (2):
tmem53.S tmem53.L
